shoot tip
Homo sapiens, Harmonizome dataset TISSUES Text-mining Tissue Protein Expression Evidence Scores

The terminal bud (0.1 - 1.0 mm) of a plant, which consists of the apical meristem (0.05 - 0.1 mm) and the immediate surrounding leaf primordia and developing leaves and adjacent stem tissue. (BRENDA Tissue and Enzyme Source Ontology, BTO_0000247)

Set type: tissue
Association: protein-tissue associations from automated text-mining of biomedical literature
Measurement: association by text-mining

Genes (250):
DNAJC22 GUSB MNX1 NAA15 AXIN2 MDN1 WFDC13 RPL27 MYB AKTIP NTHL1 TRPC4AP GRWD1 PTGDR XPO5 RPL35 ZFP62 PIN1 AGO1 ID1 NUDC NR1D1 COG7 CLPB FEN1
NACA ATN1 IREB2 PEBP1 NSA2 HMGA1 LSM4 XPOT STYX GLDC SARM1 KLK15 RPL27A PSMD3 KIN CHAF1A RPS15A ATP13A1 CHMP1A VTA1 YWHAB MKRN1 RNF6 H4C8 H4C9
H4C11 H4C12 H4C4 H4C14 H4C2 H4C15 H4C3 H4C1 H4C6 H4C5 H4C13 H4C16 EIF3M BARD1 EIF3H H3C6 POU2AF1 RNMT SNRK H3C3 H3C10 ETFA H3C1 ELP2 MED25
OPA3 DDB1 DBF4 ADH4 STN1 GMDS MUC5B KCNA1 MUSTN1 FPGS BRD1 SMARCA1 BPGM AGK SF1 PRR14 RPA2 GRIK2 CUL2 ARF5 NLRX1 ADD3 H2AC7 H2AC14 H2AC12
H2AJ FDFT1 MACROH2A2 H2AC17 H2AB2 H2AB1 H2AZ2 H2AC11 H2AC8 H2AC4 AGPS NYX SEPTIN3 SCP2 MACROH2A1 NR1H3 SECISBP2 RFC3 FBLL1 CILK1 ADD2 BBOX1 ENTPD8 ALDH18A1 CCNB1
H2AC20 H2AC18 H2AC19 SCRT1 YJU2B GCAT POLI ACP1 POLB HMX1 TFAP2A SLC50A1 ENTPD3 PCK2 HK1 LAX1 VIT XCL1 FANCB PPCS GZMK PCK1 IRX2-DT IDH2 HMX2
MYLK CDKN2A ZC3H12D TMBIM6 UCK1 UCKL1 BOLL ACO2 BLVRA SQLE AMER1 KCNA6 TUB FHL1 UCK2 SNORA29 NIN SLC26A2 ATP6V0B HMGCR TWNK PCCA NR3C1 IL17C MAT2A
EIF5A ERCC4 ACO1 ZNF77 DICER1 CMKLR1 CSN1S1 RAE1 ADD1 ATP6V0A2 HMGB2 DNM1L HVCN1 PGAM2 ROS1 KDM1A AGA FKBPL LRBA AGL CAMKK2 ADH1B HMGA2 PGAM1 MAT1A
SLK PGD ENTPD1 ODC1 LGALS3BP ADH1A COASY HSP90AA1 ASXL1 ASL RAPGEF1 NMT1 PHGDH MDH2 UBA52 MDH1 ARF6 PRODH PAPSS1 MSMB CDK1 MLXIPL CYP20A1 SOD2 MAP2K4
DNTT NSF FBXL20 LAP3 EDNRA RPTOR PGM1 PIWIL1 H1-8 KCNA4 FDPS MIR17 GOLPH3 UBE2S GYPA INA FKBP4 NTSR1 XPO1 KLHL27 LAMA2 HNRNPDL OPRL1 CCNA2 UBE2H
